Organism: Homo sapiens
Source: Enrichr library Rummagene signatures
Set type: gene sets mined from supplementary tables of open-access papers
Resource: https://rummagene.com/

Labelled up (966):
GGCT, ZBTB11, CEP63, WIPF2, ESPL1, SAC3D1, TOP1, SMS, H2BC13, ANKRD17, TNIP1, IGF2BP3, E2F6, QRICH1, THOC7, SGPL1, BCCIP, NUP50, ZNF562, PLCB1, VPS54, AIMP1, ZFHX3, TOP2B, FANCI,
TSLIG3A, AGAP1, BCL11B, BLM, RRP1B, KRCC1, DDX21, MSH2, SLC25A46, SUPT16H, BRCA1, ANGEL2, TFDP3, IPO5, CERK, PRC1, UXT, NELL1, RAF1, ZKSCAN7, GSPT1, SPRED2, CSNK2A1, AURKA, ARFGAP3,
COG2, LSM2, GAPVD1, DDX39A, USP13, POLR1D, RMND1, ANP32A, HMGA1, KPNA1, UTP14A, DNTTIP2, NASP, SPTSSA, ZNF12, PLTP, ALAS1, LARP7, PI4K2A, DNMT1, RRN3, PANK2, TUG1, SF3A3, G3BP1,
KIF18B, PUM2, PDIA6, COIL, ABCC1, NUP93, ASXL2, MEN1, TSC2, ZNF239, PEX6, RHOBTB1, C7, ZBTB35, MEAK7, EIF3M, CDH11, PACS2, SNTB2, CENPF, WBP1L, EZR, MAB21L2, DHX29, LAP3,
NCOA1, EIF3B, MRPL9, RMC1, FAM168B, DROSHA, CEBPZ, DCX, SOCS2, MDC1, SPATA2, SMC1A, SNX1, KDM5B, CEP192, RALGAPB, ZFPM2, CLNS1A, EFNB2, NFATC2IP, NID1, SUCLA2, UGGT2, UROS, AGBL5,
IFT57, CDKN3, RAB11FIP2, FRZB, STAU1, SAE1, ILF3, KEAP1, KCNQ2, MEGF9, NKIRAS2, NEK2, PAK5, ZKSCAN1, BICRAL, POLR1E, SEC31A, GRSF1, UQCR10, MYT1, SETBP1, EBAG9, NOC3L, GNPAT, POLD2,
YRDC, MAGEA10, ZNF324B, NELFCD, BICD2, DNAJC9, HMGB2, ASCC2, NOP53, TYW1B, TYW1, MRPS27, POLRMT, UBE4A, PCBP1, MICALL1, JARID2, ENOX1, MED1, AFF1, CSE1L, ST13P4, GREB1, SETX, UBR2,
ST13, PMS1, CNOT8, CCND1, MAGEA3, TNPO1, PKNOX1, QRSL1, VEGFB, SSRP1, ATAT1, SPEN, RAB8A, GUSB, INSM1, USE1, YTHDF2, CHN2, EXOSC2, VPS13B, AKAP11, MRTFB, ANKRD28, SRRD, EWSR1,
CKB, FKBP1A, ACACB, LHFPL6, TRIB3, G3BP2, MRPS30, MRPL18, BCLAF1, TULP3, PPL, PHF2, USP3, CD320, PHB2, RPL4, SPG11, LTBP3, ECI1, RANBP2, ADNP2, LBH, ZNF45, YTHDF1, ATF7IP,
LTN1, FMR1, RACGAP1, RNF111, IRF3, CRK, ZWINT, NELFB, RNF40, FKBP1C, MAGEA6, PDS5B, TTLL5, ARHGAP19, PEX7, G0S2, NFIB, CCNA2, ZNF532, ARIH2, ICA1, SART1, UBE3A, MAD1L1, ZGPAT,
ZFHX4, HMGXB4, RNMT, DZIP3, CTCF, ZNF318, ANP32CP, DLC1, HS2ST1, SEC23B, PRKD3, ACTR1A, ANKRD49, AEBP1, CDC42EP3, DPM1, THAP12, HLTF, POLR3C, ASAP2, XYLT1, BRD4, MAGEA9, PHIP, LONP2,
SENP6, BUB1B, TBC1D16, NCAPG2, FBL, ZNF180, TRIP13, CDC25A, AKAP1, LBR, KRIT1, KLF10, ABCE1, NAGPA, SPAG5, ZNF852, SEMA3E, C1R, HARS2, SLC25A13, H2AC4, H2BC5, RAB7A, CDC40, R3HDM1,
TM9SF3, DNAAF5, NOLC1, XCL2, FGF9, ODC1, DICER1, ALG8, SMARCC1, SMARCA5, ZMYM2, PSME4, LIG1, NCBP2, DDX19A, PHF20, ZNF329, ARHGEF10, EXD2, BZW2, AQR, TEX10, TIMELESS, SAP30, NCBP2L,
IKBKB, BRAP, EZH2, PIBF1, IRF7, RNF7, BAZ1B, CRNKL1, SYNCRIP, TMEM222, CLIP2, TBC1D30, ZNF880, SF3B3, SRPK1, ADO, HNRNPD, SMARCC2, CHCHD3, TOPBP1, MRPL40, ZNF24, RBM26, CDH4, EP400,
AKAP9, PFN1, CHERP, PRPF4, MKKS, RPA2, COG5, ADAT1, LUC7L2, POLR3B, PRMT5, RBM42, MAGEA9B, ENDOG, TCF12, MAK16, MBD4, TYMS, RNASEH1, KDM7A, KIF3B, TPR, PRRC2B, CAD, EFNA5,
KDM3B, NUP42, MEF2C, ADGRG1, EIF3J, RB1, GCN1, INTS15, WDR26, FLAD1, DHFR2, PELI1, DDX46, ORC5, MAP3K5, TOX, MIEF1, METTL13, GRK5, PRKD2, SLC38A10, KHDRBS1, CTDSPL, KPNA6, IGF2,
SOCS5, KDM3A, KAT6A, CBX5, LRBA, APEH, CIAPIN1, UBXN1, CDK12, PKM, SNRPB2, UBE3C, SYNE3, YKT6, RHOBTB3, SLC2A1, PODXL, CRKL, ARHGAP17, SCO2, XKR8, SMARCA4, DPEP3, MEIS2, MIS18A,
CDC25B, ISG20L2, USP16, HNRNPU, SMAP1, BARD1, PCNA, RBBP6, BRMS1, TMEM186, MICU1, AKAP8, CAAP1, USP1, RBBP8, PARP1, FBXL12, TRIP4, NIPBL, SORBS1, CCT6A, ATP10D, FAF1, SLC35D1, SEC24B,
RRM2, ATP2C1, UCHL3, FZD5, N4BP2L2, SECISBP2, LSM1, CKAP2, UVRAG, RNASEH2A, TBC1D2B, TXNL4B, CFDP1, PARL, SLTM, ARHGEF28, TOP2A, SLC5A6, MARCHF8, RO60, TST, FAM50B, AGPAT1, RFC4, MLXIP,
TCTN3, ARHGEF7, KIF11, DRC9, BUD23, NME7, WAPL, ATRN, UBR7, SLC39A14, AMT, NAA16, EIF5B, SETD5, MORC2, ECT2, STYXL1, MRPS10, IMPDH2, MKNK2, JAG1, UBP1, ZNF324, KIF4B, CHD4,
YEATS2, MTIF2, CAND2, SEC61G, XCL1, STOML2, ELMO2, TUFM, DCHS1, PPP2R5E, MAGEA11, PIK3R3, SYNE2, ZMIZ1, ATG5, GTF3C2, COQ9, GCC2, VEZF1, GPSM2, EEF1A2, LZTFL1, RBM10, NUP155, APTX,
YPEL1, IFT38, NEK3, MRPL3, AAR2, RAB22A, EYA1, TFIP11, RPA3, CDKN1A, FBXL7, DDX56, YLPM1, PCLAF, PPP2R3C, XPO1, UBAP2, RAD51C, TTF1, MRPS2, TMEM131L, OARD1, HDAC5, DDX50, BAP1,
KIF15, CSNK2A2, PHKG2, SMC4, PRPF31, CDT1, HSPA14, COPB2, CENPA, BACH2, DIS3, BCL7B, ZNF106, DUSP11, TTI1, NOL9, PPP1R11, SHLD2, PRDX3, DCP1A, NPC1, GON4L, GSE1, SLC7A6, EIF4H,
BPTF, RUNX3, PBK, NACAD, MPHOSPH10, EP300, TIAM1, CARS2, PCDH17, PDCD11, FKBP11, HDAC4, ZNF395, UBAC1, GTF3C1, TK1, BIRC5, SIRT7, PPP1R12A, EXOC1, SNW1, TTI2, TMEM43, HSPA2, UNC13B,
PDE9A, ZNF277, SET, PCYOX1L, POU2F1, GBE1, STAMBP, TMPO, MDN1, TBP, SEC24C, PABPC4, MRPS17, FOXN3, GEM, SMG7, GATB, PARP12, CRH, KCND2, HIRA, LONP1, GINS1, PTTG3P, MARK3,
EIF4ENIF1, CENPU, SF3A1, AP3S2, RRN3P2, ZNF292, ZNF142, TG, IPO9, PDSS2, PTCH1, PCM1, TRIM27, FAIM, NEMP1, PRIM1, VARS1, ZNF841, KHDC4, FBXO5, PHKB, PMM2, GPATCH1, ESF1, AGO1,
PIDD1, RBCK1, DET1, CTNNAL1, TBL1Y, PLXNB2, ANKRD12, DHFR, INTS9, TBPL1, ATG3, SMC6, SUPV3L1, CBR4, URI1, CHD7, UFSP2, TMEM204, ING1, CLP1, MCM5, GMNN, FOXM1, ASPM, FAM120A,
SLC18A2, TAF4, ALK, HMG20B, PDHA1, ISYNA1, ST6GAL1, NPY2R, REC8, NAP1L1, BRD7, CASP8AP2, KIF14, U2SURP, CDK13, TPX2, CBFA2T2, ST13P5, RNF24, DSE, EXOSC10, BBS9, SLC30A5, CHD9, NUP43,
TMEM243, TDRD12, UTP14C, SACS, VPS16, VRK1, STK39, SRP72, LCMT2, LRPPRC, ZC3H13, TFDP1, GOLGB1, MCM2, ESYT1, RFC5, NUDT21, HERC1, HERC2, AGTPBP1, NPTX2, NUP153, HAND1, ID4, MAU2,
PIN4, LSM14A, ASCC3, MCM7, API5, GALNT6, TMX1, CBLB, MAD2L1, TPD52, RAD50, TPRKB, GTF3C3, TUBGCP3, HIC2, RPP14, BFAR, TRAPPC12, RPL28, MTF2, DSTN, ADGRF5, PTGIS, TBC1D31, FRYL,
LUM, EIF2AK2, KAT6B, MYD88, ATP13A3, KIF20A, AFTPH, SPECC1L, TUBGCP2, WDR74, BUB3, DLK1, PPME1, ZMYND8, SUPT6H, ADCYAP1, ZNF281, ZNF764, ZC3HAV1, ZBTB1, SRRT, PUS7, HDDC2, ZNF836, ABCA3,
NOSIP, CNOT4, TAF2, ZNF629, HDLBP, POLR3E, SUV39H1, MIS12, CNOT1, SP3, CSNK2A3, MAP3K7, CKS2, VKORC1, POLD1, ZNF561, MTMR3, SMC3, HNRNPUL1, OBI1, GOLPH3L, OXSR1, IQCE, ABCF1, PPRC1,
ZZEF1, TOR1AIP1, ZWILCH, YY1AP1, HSD17B10, LSM5, DESI2, RUVBL1, BDH2, CREBBP, LAS1L, H2AC8, ATIC, HELZ, DTL, EIF4EBP2, LAMB2, HNRNPA3, SETSIP, LZTS1, FEN1, UBE4B, NAB1, EYA4, DLGAP2,
TBL1X, GMPS, ADNP, ZNF23, SVIL, CFH, MRPS15, IARS1, NUP107, PIK3R4, ADD2, SHQ1, FAM117A, NCOR1, FYN, INTS12, PAGR1, PURA, MPHOSPH9, RPS21, PTBP1, ARID1A, TUT7, RBM3, EIF3A,
SENP5, SEH1L, KCNB1, MCM3, PTTG2, UPF2, JADE1, UBA1, PAICS, PFAS, NUP205, ARFIP1, ZNF473, UBE2C, ZNF274, SEC16A, PIK3CD, ZNF606, ZNF267, KCNK3, PTTG1, ALMS1, MELK, AATF, MAGEA8,
TNC, RAD23B, POLR2C, ANP32E, UBR4, ZNF266, ENG, PAK2, SLC4A1AP, NUP37, SRM, TAF5, BTAF1, TNKS2, SS18L1, DCK, NUSAP1, PDLIM5, TECR, MED13, CANT1, ANP32B, TMEM45A, DLGAP5, MFAP1,
LYSET, UGP2, MEPCE, AHCY, GATAD1, LIPT1, OXA1L, NUP85, CDC20, CDC23, SOS1, MTA1, SLC7A1, ABRAXAS2, MAGEA4, NR1D2, NCAPD3, AP1G1, DSCC1, FASTKD3, NDC80, NUP54, PSMF1, ETHE1, TBX2,
DPP8, PLCB4, POGK, CCNB1, INTS1, KIF2C, ZCCHC14, TRIM28, CTR9, H2AZ2, ADSL, CLPX, TRRAP, BRD3, FTSJ3, GATA6, LMAN2L, ZDHHC3, SKP2, RBM15B, KIF4A, MAML1, ARHGEF18, PIMREG, SLC43A3,
MFAP3, CNPY3, NF2, MCM3AP, CHMP2A, DARS1, RPIA, SERPINA5, ARIH1, GSN, ZC3H4, RPS6KA2, MCCC1, PPP6C, TFB2M, TACC3

Gene list: PMC3766266-1476-4598-12-70-S2.xlsx-DePreter 12 Up-Gene ID
Study: PMC3766266
